Acquired Immunodeficiency Syndrome
Homo sapiens, Enrichr library dbGaP

Set type: genes mapped to variants associated with a trait
Resource: http://www.ncbi.nlm.nih.gov/gap

Genes (9):
- RXRG (retinoid X receptor gamma)
- DOC2B (double C2 domain beta)
- NBPF15 (NBPF member 15)
- POLR1H (RNA polymerase I subunit H)
- SOX5 (SRY-box transcription factor 5)
- TGFBRAP1 (transforming growth factor beta receptor associated protein 1)
- PARD3B (par-3 family cell polarity regulator beta)
- DGKI (diacylglycerol kinase iota)
- HCP5 (HLA complex P5)
